Organism: Xenopus tropicalis
Source: Gene Ontology annotations
Aspect: molecular function
Evidence codes: IBA biological aspect of ancestor

Genes annotated directly (1):
- ldlr: enables, IBA

Further genes annotated to more specific terms (7):
- cd36 (CD36 molecule (CD36 blood group))
- cd36l (CD36 molecule (thrombospondin receptor)-like)
- colec12 (collectin subfamily member 12)
- msr1 (macrophage scavenger receptor 1)
- scarb1 (scavenger receptor class B member 1)
- scarf1 (scavenger receptor class F member 1)
- stab2 (stabilin 2)

GO term: lipoprotein particle binding
Binding to a lipoprotein particle. A lipoprotein particle, also known as a lipoprotein, is a clathrate complex consisting of a lipid enwrapped in a protein host without covalent binding in such a way that the complex has a hydrophilic outer surface consisting of all the protein and the polar ends of any phospholipids.
Identifier: GO:0071813
Synonyms: plasma lipoprotein particle binding
Parent terms: is a protein-lipid complex binding
Child terms with annotated genes: low-density lipoprotein particle binding (7)
